# striated muscle tissue development

Organism: Homo sapiens
Source: Harmonizome dataset GO Biological Process Annotations 2015
Set type: biological process

The process whose specific outcome is the progression of a striated muscle over time, from its formation to the mature structure. Striated muscle contain fibers that are divided by transverse bands into striations, and cardiac and skeletal muscle are types of striated muscle. Skeletal muscle myoblasts fuse to form myotubes and eventually multinucleated muscle fibers. The fusion of cardiac cells is very rare and can only form binucleate cells. (Gene Ontology, GO_0014706)

Genes (79):
MBNL1 HSPG2 VGLL2 SGCG MYL6B SEMA3C PITX2 CAV1 NPRL3 MYL11 MSC EYA1 EP300 FLNB MYOD1 TAFAZZIN MYL6 SIX4 TCF21 FOXP2 CDK5 TBX18 FOXL2 IGSF8 NR2F2
PLN RBP4 ITGA7 PITX1 DCN VAMP5 RXRG DSG2 MYF5 NKX2-5 CSRP3 MET CACNA1S MYF6 NOTCH1 MYOG HLX SHH SRPK3 SVIL GJA5 PTEN NDUFV2 GPCPD1 SGCD
NPHS1 TBX2 HOXD10 SGCZ MRTFB NF1 GATA4 ZBTB18 MAPK14 CASQ1 HOXD9 EYA2 NRG1 COL14A1 MAML1 MYL3 SIX1 PPP1R13L MYH14 CDC42 MEF2C MEOX2 ID2 COL19A1 ALDH1A2
SIN3B GJC1 TBX5 CFLAR

Link: http://amigo.geneontology.org/amigo/term/GO:0014706
